# TOLONIUM CHLORIDE

Organism: Homo sapiens
Source: DGIdb

Targets (18):
- RECQL (RecQ like helicase): DTC
- ATM (ATM serine/threonine kinase): DTC
- BAZ2B (bromodomain adjacent to zinc finger domain 2B): DTC
- ATXN2 (ataxin 2): DTC
- POLB (DNA polymerase beta): DTC
- MAPT (microtubule associated protein tau): DTC
- KDM4E (lysine demethylase 4E): DTC
- IDH1 (isocitrate dehydrogenase (NADP(+)) 1): DTC
- ATAD5 (ATPase family AAA domain containing 5): DTC
- NFE2L2 (NFE2 like bZIP transcription factor 2): DTC
- FEN1 (flap structure-specific endonuclease 1): DTC
- AR (androgen receptor): DTC
- CBFB (core-binding factor subunit beta): DTC
- BLM (BLM RecQ like helicase): DTC
- THRB (thyroid hormone receptor beta): DTC
- POLI (DNA polymerase iota): DTC
- RACGAP1 (Rac GTPase activating protein 1): DTC
- RUNX1 (RUNX family transcription factor 1): DTC
